rno-miR-186-5p
Rattus norvegicus, miRDB v6.0

Method: targets predicted by MirTarget, scored from 50 to 100; a score above 80 is most likely real

Predicted targets, score 80 to 90 (111):
Ticam2, Tsnaxip1, Ccni, Tspan2, Ccdc172, Epdr1, Zim1, Faslg, Gpr85, Tnfrsf11b, Vsig4, Myt1, G2e3, Lrrn1, Mthfs, Cnot4, Ostf1, Fbxo43, Slc2a5, Sim1, Chmp1b, Dhx36, Supt16h, Dcaf6, Ldb3,
Nek1, Epc1, Fbxo33, P2ry10, Ndfip2, Mpeg1, Ulk2, Rbfox1, Ccnt2, Il10rb, Armcx3, Mmgt1, Sh3tc1, Tmem203, Arhgap25, Tafa4, Sall1, Kctd3, Herpud2, Fnip1, Sestd1, Senp6, Slc7a11, Atad2, Drg1,
Pxdc1, Smim15, Rab11b, Aifm1, Mettl9, Mapk1, Ficd, Gria2, Vegfa, Tent4b, Zfand3, Eif2d, Brinp2, Camsap2, Cacna1c, Lingo2, Steep1, Gcfc2, Bmp5, Epn2, Kbtbd7, Itpr2, Ipmk, Mturn, Arhgef7,
Akirin1, Cntnap1, Alg9, Map2, Tob1, Col5a2, Zc4h2, Igsf11, Tmem250, Cnot6l, Septin7, Mxi1, Btd, Mfsd11, Gimap9, Rps6ka3, Dhx15, Syap1, Tada2b, Radx, Mfn2, Rhbdf2, Aldh6a1, Scn9a, Nck2,
Tsc22d2, Caps2, Ikzf5, Negr1, Arcn1, Dkk1, Rnf11, Parg, Col11a1, Luc7l3, Vcf1

Predicted targets, score 90 to 100 (63):
- Usp25 (ubiquitin specific peptidase 25)
- Ryr2 (ryanodine receptor 2)
- Osbpl8 (oxysterol binding protein-like 8)
- Mcfd2 (multiple coagulation factor deficiency 2, ER cargo receptor complex subunit)
- Tacr3 (tachykinin receptor 3)
- Rims2 (regulating synaptic membrane exocytosis 2)
- Hook3 (hook microtubule-tethering protein 3)
- Tpr (translocated promoter region, nuclear basket protein)
- Canx (calnexin)
- Eif3a (eukaryotic translation initiation factor 3, subunit A)
- Ppm1b (protein phosphatase, Mg2+/Mn2+ dependent, 1B)
- Mier3 (MIER family member 3)
- Tlr3 (toll-like receptor 3)
- Pgm3 (phosphoglucomutase 3)
- Snx27 (sorting nexin 27)
- Dynlt2b (dynein light chain Tctex-type 2B)
- Ints2 (integrator complex subunit 2)
- Appbp2 (amyloid beta precursor protein binding protein 2)
- Zfp329 (zinc finger protein 329)
- Rab21 (RAB21, member RAS oncogene family)
- Agl (amylo-alpha-1,6-glucosidase and 4-alpha-glucanotransferase)
- Fam120a (family with sequence similarity 120 member A)
- Riok3 (RIO kinase 3)
- Nol4 (nucleolar protein 4)
- Sycp1 (synaptonemal complex protein 1)
- Elapor2 (endosome-lysosome associated apoptosis and autophagy regulator family member 2)
- Tnrc6b (trinucleotide repeat containing adaptor 6B)
- Dram1 (DNA-damage regulated autophagy modulator 1)
- Cxcl1 (C-X-C motif chemokine ligand 1)
- Pik3ca (phosphatidylinositol-4,5-bisphosphate 3-kinase, catalytic subunit alpha)
- Hyou1 (hypoxia up-regulated 1)
- Spast (spastin)
- Alg11 (ALG11, alpha-1,2-mannosyltransferase)
- Fam193b (family with sequence similarity 193, member B)
- Sp4 (Sp4 transcription factor)
- Sucla2 (succinate-CoA ligase ADP-forming subunit beta)
- Inpp4b (inositol polyphosphate-4-phosphatase type II B)
- Plaat1 (phospholipase A and acyltransferase 1)
- Naa30 (N(alpha)-acetyltransferase 30, NatC catalytic subunit)
- Tfap2b (transcription factor AP-2 beta)
- Etv3l (ETS variant transcription factor 3 like)
- Wdr44 (WD repeat domain 44)
- Pls3 (plastin 3)
- Pde3b (phosphodiesterase 3B)
- Arih1 (ariadne RBR E3 ubiquitin protein ligase 1)
- Pds5b (PDS5 cohesin associated factor B)
- Zfp608 (zinc finger protein 608)
- Vip (vasoactive intestinal peptide)
- Sort1 (sortilin 1)
- Itga6 (integrin subunit alpha 6)
- Psme4 (proteasome activator subunit 4)
- Nfat5 (nuclear factor of activated T-cells 5)
- Trappc8 (trafficking protein particle complex subunit 8)
- Btf3 (basic transcription factor 3)
- Tbl1xr1 (TBL1X/Y related 1)
- Plppr4 (phospholipid phosphatase related 4)
- Nog (noggin)
- Fcho1 (FCH and mu domain containing endocytic adaptor 1)
- Tut4 (terminal uridylyl transferase 4)
- Myocd (myocardin)
- Cxcl13 (C-X-C motif chemokine ligand 13)
- Dusp7 (dual specificity phosphatase 7)
- Cast (calpastatin)

Transcript models since retired from RefSeq, score 80 or more (1):
NM_001009488
